ubiquitin-like modifier activating enzyme activity
Candida dubliniensis CD36, Gene Ontology annotations

Catalysis of the activation of small proteins, such as ubiquitin or ubiquitin-like proteins, through the formation of an ATP-dependent high-energy thiolester bond.

Identifier: GO:0008641
Parent terms: is a ligase activity, forming carbon-sulfur bonds; is a catalytic activity, acting on a protein; is a ATP-dependent activity
Aspect: molecular function
Evidence codes: IEA electronic annotation

Genes annotated directly: enables, IEA (8):
- UBA1 (E1 ubiquitin-activating protein)
- CD36_60430 (NEDD8-activating protein)
- UBA2 (E1 ubiquitin-activating protein)
- HMA1
- CD36_27820 (E1 ubiquitin-activating protein)
- APG7 (Apg7p)
- UBA4 (Uba4p)
- CD36_50770 (uncharacterized protein)
